Gene list: Bipolar Disorder
Species: Homo sapiens
Database: Enrichr library GeDiPNet 2023
Set type: genes associated with a disease
Resource: http://gedipnet.bicnirrh.res.in/

Genes (697):
AANAT, ABCA13, ABCG1, ACADS, ACE, ACTB, ACTL7A, ADAMTS16, ADARB1, ADCY1, ADCY2, ADCY3, ADCY8, ADCYAP1, ADD3, ADM, ADRA1A, ADRA2C, ADRB2, AFG1L, AGT, AKAP10, AKAP6, AKR1C4, AKT1,
AKT2, ALDH2, ALOX12, ALOX12-AS1, ALOX12P2, AMPD3, ANK3, ANKK1, ANKS1B, APOD, APOE, APP, ARHGAP8, ARHGEF10, ARHGEF10L, ARHGEF15, ARRB2, ARVCF, AS3MT, ASAP2, ASCC2, ASMT, ASTN2, ATF4, ATF5,
ATP1A1, ATP1A2, ATP1A3, ATP2A2, ATP2B2, ATP6V1E2, AVP, AVPR1B, BABAM2, BAG1, BCHE, BCL11B, BCL2, BCL9, BCR, BDKRB2, BDNF, BHLHE40, BHLHE41, BID, BMAL1, BMAL2, BORCS7-ASMT, BRCA2, BRD1,
C11orf21, CABLES1, CACNA1A, CACNA1B, CACNA1C, CACNA1D, CACNB2, CACNB3, CACNG5, CADM2, CALM2, CALR, CAMK2A, CAMKMT, CARF, CASP8, CBLIF, CBS, CCDC102B, CCDC170, CCKAR, CD47, CDAN1, CDC25B, CDH17,
CDH23, CDH7, CEP85L, CFAP57, CGNL1, CHMP1B, CHRFAM7A, CHRM2, CHRNA2, CHRNA6, CHRNA7, CHRNB3, CLCN4, CLEC10A, CLOCK, CMAHP, CNNM2, CNR1, CNR2, CNTN4, CNTN6, CNTNAP2, COMMD10, COMT, CPLX1,
CPLX2, CPNE8, CREB1, CRH, CRHR1, CRHR2, CRY1, CRY2, CSMD1, CSMD2, CSNK1E, CSRP1, CTLA4, CTSF, CUBN, CUL4A, CUX2, CXCL8, DAO, DAOA, DAOA-AS1, DAZAP1, DBH, DBN1, DBNL,
DCBLD1, DCLK1, DCTN5, DDC, DDN, DEPTOR, DGKB, DGKH, DIO2, DISC1, DIXDC1, DKK4, DLG2, DLG3, DLG4, DLX1, DMTF1, DNAH8, DNAJB1, DNMT1, DNMT3A, DOCK4, DOCK9, DOK5, DORIP1,
DPYSL2, DRD1, DRD2, DRD3, DRD4, DRD5, DSCAM, DTNBP1, DUSP6, EBNA1BP2, EGFR, EGR2, EGR3, EHHADH, ERBB2, ERBB3, ERBB4, ERDA1, ERVW-1, ESR1, F9, FA2H, FABP7, FADS1, FADS2,
FAM177A1, FAM178B, FBLN1, FBXL3, FER1L6, FER1L6-AS2, FEZ1, FGF17, FGF20, FGFR1, FGFR2, FKBP5, FLI1, FOXP3, FSTL5, FXR1, FYN, FZD4, G6PD, GABRA1, GABRA3, GABRA5, GABRB1, GABRB2, GABRB3,
GABRG1, GABRR1, GABRR2, GAD1, GAD2, GADL1, GAL, GAP43, GDNF, GFAP, GFRA2, GIGYF1, GLO1, GLT8D1, GLYAT, GNAL, GNB1L, GNB3, GNL3, GP1BB, GPR50, GPR78, GPRC5D, GRAMD1B, GRIA1,
GRIA2, GRIA3, GRID1, GRIK1, GRIK2, GRIK4, GRIK5, GRIN1, GRIN2A, GRIN2B, GRIN3A, GRIP1, GRK3, GRM3, GRM4, GRM5, GRM7, GRN, GRTP1, GSDME, GSK3A, GSK3B, GSS, GSTM1, GSTT1,
GSTZ1, GULOP, HCAR3, HCG9, HDAC5, HDAC9, HIF1A, HINT1, HIP1R, HIRA, HLA-A, HLA-DMA, HLA-DMB, HLA-DRB1, HLA-DRB4, HLA-E, HLA-G, HLF, HMGXB4, HPGDS, HSP90B1, HSPA4, HSPA5, HTR1A, HTR1B,
HTR2A, HTR2C, HTR3A, HTR3B, HTR4, HTR5A, IFNA1, IFNG, IFT27, IGF1, IGFBP2, IGSF9B, IL1B, IL1RN, IL2RB, IL6, IMPA1, IMPA2, IMPACT, INPP1, INS, INTS7, IPO8, IQCH, IQCH-AS1,
ITGA9, ITGAM, ITIH1, ITIH3, ITIH4, ITPR1, JADE2, JMJD1C, KAT6B, KCNMB2, KCNN3, KCNQ2, KCNQ3, KCTD12, KDM3B, KIF15, KLHL23, KLK8, KMO, KMT2D, KSR2, LAMA4-AS1, LAMP3, LARS2, LBX1,
LDHA, LHFPL3, LHFPL3-AS1, LHX5, LINC00243, LINC01121, LINC01358, LINC01470, LINC01592, LINC01643, LINC01748, LINC02033, LINC02109, LINC02384, LINC02694, LINC02822, LMAN2L, LMO7, LTN1, MACROD1, MACROD2, MAD1L1, MAGI1, MAGI2, MAOA,
MAOB, MAP2, MAPK1, MAU2, MBD5, MBL2, MC2R, MCHR1, MCHR2, MCTP1, MDGA1, ME2, MECP2, MFGE8, MGAT4A, MIR137, MIR137HG, MIR206, MIR212, MIR2682, MIR9-2HG, MKLN1, MLC1, MLLT3, MMADHC-DT,
MMP10, MMP9, MPPE1, MRPL33, MRPS33, MT-ND1, MTERF4, MTHFD1, MTHFR, MTR, MUCL3, MYO1H, MYO5B, MYRF-AS1, NAPG, NCAM1, NCAN, NCS1, NDST3, NDUFV1, NDUFV2, NDUFV3, NEDD4, NEFL, NEFM,
NEK4, NEK7, NFIA, NFIX, NFYC, NLGN1, NNMT, NOD2, NOS3, NOTCH4, NPAS2, NPAS3, NPAS4, NR1D1, NR2E1, NR3C1, NR4A2, NRG1, NRG3, NRGN, NRXN1, NRXN3, NT5C2, NTNG1, NTNG2,
NTRK1, NTRK2, NUMB, OTUD7A, OTX2, P2RX7, PACS1, PALB2, PALS2, PARP10, PBRM1, PC, PCDH12, PCDH15, PCLO, PCNT, PDE10A, PDE3B, PDE4A, PDE4B, PDE9A, PDLIM5, PDYN, PER2, PER3,
PFKFB3, PFKL, PGAM1, PGAP3, PGP, PHETA1, PHF7, PIK3C2A, PIK3C3, PIP4K2A, PIP4K2C, PLA2G1B, PLA2G2A, PLA2G4A, PLA2G6, PLCB1, PLCB4, PLCG1, PLCXD3, PLEKHO1, PMCH, POLG, POLG2, POLR1H, POMC,
PON1, POU3F2, PPARD, PPID, PPIEL, PPP1R1B, PPP2R2C, PPP3CC, PRKCI, PRKCZ, PRODH, PROKR2, PROM1, PRR5-ARHGAP8, PRSS35, PSEN2, PTGDS, PTPA, PTPRG, PTS, PVALB, RACK1, RAPGEF5, RARRES2, RASAL2,
RASGRF1, RASGRF2, RASGRP1, RASIP1, RBKS, RBMS3, RELN, REN, RERE, RFESD, RFX4, RGS4, RIMS1, RNF41, RNLS, ROR1, RORA, RPN2, RPRD2, RPS6KA2, RPS6KA3, RREB1, RRM2B, RXRG, S100A10,
S100B, S1PR1, SAT1, SCN2A, SCN8A, SDCCAG8, SEC11A, SEC24C, SEPTIN11, SERPINA1, SESTD1, SEZ6L, SFRP1, SFTA2, SHANK2, SIRT1, SLC12A6, SLC17A6, SLC17A7, SLC18A1, SLC18A2, SLC1A1, SLC1A2, SLC1A3, SLC1A6,
SLC22A16, SLC25A17, SLC25A26, SLC25A4, SLC35F4, SLC39A3, SLC4A10, SLC5A3, SLC6A13, SLC6A2, SLC6A3, SLC6A4, SLC8A1-AS1, SLIT1, SMIM8, SMPD1, SMS, SNAP25, SNED1, SOD2, SORCS2, SOX2-OT, SP4, SP8, SPCS1,
SPG11, SPR, SPTLC1, SRPK2, SRRT, SRSF3, SSBP2, SST, SSTR5, ST3GAL1, ST8SIA2, STAB1, STARD9, STK4, STT3A, STX2, SYN3, SYNE1, SYNGR1, TAAR6, TAC1, TACR1, TAF9BP2, TBX1, TCF3,
TCF4, TCF7L2, TDO2, TENM4, TGFB1, TGM2, TH, THSD7A, TIMELESS, TLCD4, TLCD4-RWDD3, TLE4, TLL2, TLR2, TLR4, TMEM132C, TMPRSS5, TMSB10, TNF, TOM1, TOP6BL, TPH1, TPH2, TPO, TRAF3IP2-AS1,
TRANK1, TRIM26, TRIM42, TRPC3, TRPC4AP, TRPC7, TRPM2, TSBP1, TSBP1-AS1, TSHB, TSNAX, TSNAX-DISC1, TSPAN8, TSPO, TTLL6, TUBA8, TWNK, UCP2, UFD1, ULK4, UQCC5, USP46, USP8, UXS1, VAPA,
VDR, VEGFA, VGF, VIP, VIPR2, WDR12, WFS1, WHRN, XBP1, YWHAE, YWHAH, YWHAZ, ZBTB20, ZCCHC2, ZCCHC7, ZFPM2, ZNF577, ZNF592, ZNF615, ZNF740, ZNF804A, ZNF93
